# actin filament depolymerization

Organism: Rattus norvegicus
Source: Gene Ontology annotations
Aspect: biological process
Evidence codes: IBA biological aspect of ancestor; IDA direct assay; IEA electronic annotation; IEP expression pattern; IMP mutant phenotype; ISO sequence orthology; ISS sequence or structural similarity

Disassembly of actin filaments by the removal of actin monomers from a filament.

Genes annotated directly (12):
- Aqp2 (aquaporin 2): involved in, IDA PMID:18678705
- Cfl1 (cofilin 1): involved in, IEA; IBA; ISO
- Cfl2 (cofilin 2): acts upstream of or within, ISO | involved in, IEA; IBA; ISO
- Dstn (destrin, actin depolymerizing factor): involved in, IEA; IBA; ISO
- Gsn (gelsolin): involved in, IMP PMID:11861757; ISO
- Mical1 (microtubule associated monooxygenase, calponin and LIM domain containing 1): involved in, ISS; IBA; IEA; ISO
- Mical2 (microtubule associated monooxygenase, calponin and LIM domain containing 2): involved in, ISS; IBA; IEA; ISO
- Mical3 (microtubule associated monooxygenase, calponin and LIM domain containing 3): involved in, IEA; ISO
- Ppp1r9b (protein phosphatase 1, regulatory subunit 9B): involved in, IEP PMID:10620493
- Twf1 (twinfilin actin-binding protein 1): involved in, IBA
- Vil1 (villin 1): involved in, ISO
- Wdr1 (WD repeat domain 1): involved in, IBA

Identifier: GO:0030042
Synonyms: actin depolymerization
Parent terms: is a actin polymerization or depolymerization; is a protein depolymerization
